# postaxial foot polydactyly

Organism: Homo sapiens
Source: Harmonizome dataset HPO Gene-Disease Associations
Set type: phenotype
Association: gene-phenotype associations by mapping disease genes to disease phenotypes
Measurement: association by data aggregation

Polydactyly of the foot most commonly refers to the presence of six toes on one foot. Postaxial polydactyly affects the lateral ray and the duplication may range from a well-formed articulated digit to a rudimentary digit. (Human Phenotype Ontology, HP_0001830)

Genes (37):
- CC2D2A (coiled-coil and C2 domain containing 2A)
- CD96 (CD96 molecule)
- LBR (lamin B receptor)
- WDR19 (WD repeat domain 19)
- TMEM231 (transmembrane protein 231)
- B9D1 (B9 domain containing 1)
- RPGRIP1 (RPGR interacting protein 1)
- IFT140 (intraflagellar transport 140)
- LMBR1 (limb development membrane protein 1)
- IFT172 (intraflagellar transport 172)
- RPGRIP1L (RPGRIP1 like)
- DHCR7 (7-dehydrocholesterol reductase)
- CEP290 (centrosomal protein 290)
- TTC21B (tetratricopeptide repeat domain 21B)
- WDPCP (WD repeat containing planar cell polarity effector)
- DYNC2I1 (dynein 2 intermediate chain 1)
- TMEM216 (transmembrane protein 216)
- GLI3 (GLI family zinc finger 3)
- FNBP4 (formin binding protein 4)
- DDX59 (DEAD-box helicase 59)
- NEK1 (NIMA related kinase 1)
- TMEM67 (transmembrane protein 67)
- MKKS (MKKS centrosomal shuttling protein)
- DYNC2H1 (dynein cytoplasmic 2 heavy chain 1)
- KIF7 (kinesin family member 7)
- TCTN2 (tectonic family member 2)
- IFT80 (intraflagellar transport 80)
- MKS1 (MKS transition zone complex subunit 1)
- EVC (EvC ciliary complex subunit 1)
- SHH (sonic hedgehog signaling molecule)
- SMOC1 (SPARC related modular calcium binding 1)
- B9D2 (B9 domain containing 2)
- HOXD13 (homeobox D13)
- SC5D (sterol-C5-desaturase)
- EVC2 (EvC ciliary complex subunit 2)
- BMP4 (bone morphogenetic protein 4)
- DYNC2I2 (dynein 2 intermediate chain 2)

Link: http://compbio.charite.de/hpoweb/showterm?id=HP:0001830
